# NUPR1 (nuclear protein 1, transcriptional regulator)

Organism: Homo sapiens
Source: TFLink, small-scale evidence

Targets (5):
- MSL1 (MSL complex subunit 1): inferred by curator [TRRUST]; PMID 29087512, 19650074
- TP53 (tumor protein p53): inferred by curator [TRRUST]; PMID 22858377, 29087512
- BCL2L1 (BCL2 like 1): inferred by curator [TRRUST]; PMID 18690848, 29087512
- CDKN1A (cyclin dependent kinase inhibitor 1A): inferred by curator [TRRUST]; PMID 18690848, 22858377, 29087512
- EP300 (EP300 lysine acetyltransferase): inferred by curator [TRRUST]; PMID 22858377, 29087512
